negative regulation of Rho protein signal transduction
Danio rerio, Gene Ontology annotations

Any process that stops, prevents, or reduces the frequency, rate or extent of Rho protein signal transduction.

Identifier: GO:0035024
Synonyms: down regulation of Rho protein signal transduction; down-regulation of Rho protein signal transduction; downregulation of Rho protein signal transduction
Parent terms: is a regulation of Rho protein signal transduction; is a negative regulation of small GTPase mediated signal transduction
Regulates: negatively regulates Rho protein signal transduction
Aspect: biological process
Evidence codes: IBA biological aspect of ancestor; IMP mutant phenotype; ISS sequence or structural similarity

Genes annotated directly (3):
- kctd13 (potassium channel tetramerization domain containing 13): involved in, IMP PMID:29088697; IBA
- akap12b (A-kinase anchoring protein 12b): acts upstream of or within, IMP PMID:17575056
- ripor2 (RHO family interacting cell polarization regulator 2): involved in, ISS

Genes annotated directly: involved in, IBA (4):
- radil2b (Ras association and DIL domains 2b)
- scai (suppressor of cancer cell invasion)
- ccdc125 (coiled-coil domain containing 125)
- radil2a (Ras association and DIL domains 2a)
